Primary Bile Acid Malabsorption 1
Rattus norvegicus, Rat Genome Database disease ontology annotations

Identifier: DOID:9007940
Synonyms: PBAM1; SLC10A2-RELATED CONDITION
Parent terms: is a Primary Bile Acid Malabsorption
Evidence codes: ISO sequence orthology

Genes annotated directly (1):
- Slc10a2 (solute carrier family 10 member 2): ISO from OMIM; ISO from ClinVar PMID:17576681
